Organism: Candida albicans SC5314
Source: Gene Ontology annotations
Aspect: molecular function
Evidence codes: IBA biological aspect of ancestor; IEA electronic annotation

Genes annotated directly (3):
- CAALFM_C303570CA (uncharacterized protein): enables, IBA
- OFD1 (oxidative DNA demethylase): enables, IEA
- CAALFM_C305640WA (uncharacterized protein): enables, IBA

Shown not to apply (1):
- CAALFM_C201230WA (uncharacterized protein): enables, IBA

Further genes annotated to more specific terms (10):
- CAALFM_C201540WA (uncharacterized protein)
- CAALFM_C302070CA (uncharacterized protein)
- CAALFM_C502920WA (uncharacterized protein)
- CAALFM_C105750CA (uncharacterized protein)
- CAALFM_C402570CA (uncharacterized protein)
- CAALFM_C704310CA (uncharacterized protein)
- CAALFM_C111530CA
- CAALFM_C402690WA (uncharacterized protein)
- CAALFM_C400260WA (histone demethylase)
- CAALFM_CR08310CA (uncharacterized protein)

GO term: 2-oxoglutarate-dependent dioxygenase activity
Catalysis of the reaction: A + 2-oxoglutarate + O2 = B + succinate + CO2. This is an oxidation-reduction (redox) reaction in which hydrogen or electrons are transferred from 2-oxoglutarate and one other donor, and one atom of oxygen is incorporated into each donor.
Identifier: GO:0016706
Synonyms: 2-oxoglutarate dioxygenase activity; oxidoreductase activity, acting on paired donors, with incorporation or reduction of molecular oxygen, 2-oxoglutarate as one donor, and incorporation of one atom each of oxygen into both donors
Parent terms: is a oxidoreductase activity, acting on paired donors, with incorporation or reduction of molecular oxygen; is a dioxygenase activity
Child terms with annotated genes: sulfonate dioxygenase activity (3); gamma-butyrobetaine dioxygenase activity (1); peptidyl-proline dioxygenase activity (1); histone H3K4me/H3K4me2/H3K4me3 demethylase activity (2); trimethyllysine dioxygenase activity (1); histone H3K36 demethylase activity (2); alpha-ketoglutarate-dependent xanthine dioxygenase activity (1)
